POU2F2 (part 4 of 4)
Homo sapiens, Harmonizome dataset ENCODE Transcription Factor Targets

POU class 2 homeobox 2. The protein encoded by this gene is a homeobox-containing transcription factor of the POU domain family. The encoded protein binds the octamer sequence 5'-ATTTGCAT-3', a common transcription factor binding site in immunoglobulin gene promoters. Several transcript variants encoding different isoforms have been found for this gene. [provided by RefSeq, Oct 2011] (NCBI Entrez Gene Database, 5452)

Link: http://www.ncbi.nlm.nih.gov/gene/5452
Set type: transcription factor
Association: target gene-transcription factor associations by binding of transcription factor near transcription start site of gene
Measurement: transcription factor DNA-binding by ChIP-seq

Genes, continued:
SLC35A5, SLC35B1, SLC35B2, SLC35B3, SLC35B4, SLC35C1, SLC35D1, SLC35E1, SLC35E2A, SLC35E2B, SLC35E3, SLC35F2, SLC35F5, SLC35F6, SLC35G1, SLC35G6, SLC35H1, SLC36A4, SLC37A2, SLC37A3, SLC37A4, SLC38A1, SLC38A10, SLC38A12, SLC38A2,
SLC38A6, SLC38A9, SLC39A1, SLC39A10, SLC39A11, SLC39A13, SLC39A3, SLC39A6, SLC39A8, SLC39A9, SLC3A2, SLC41A3, SLC43A2, SLC43A3, SLC44A1, SLC44A2, SLC45A2, SLC47A1, SLC49A4, SLC4A1AP, SLC4A2, SLC50A1, SLC52A2, SLC5A3, SLC5A6,
SLC60A2, SLC61A1, SLC66A1, SLC66A2, SLC66A3, SLC67A1-AS, SLC67A2, SLC6A4, SLC6A6, SLC6A9, SLC71A1, SLC71A2, SLC71A3P, SLC75A1, SLC7A1, SLC7A11, SLC7A5, SLC7A5P1, SLC7A5P2, SLC7A6, SLC7A6OS, SLC7A7, SLC9A1, SLC9A3-OT1, SLC9A5,
SLC9A7, SLC9A8, SLC9A9, SLC9B1, SLC9B2, SLC9D1, SLCO3A1, SLCO4A1, SLCO5A1, SLEAR, SLF1, SLF2, SLFN11, SLFN12, SLFN12L, SLFN13, SLFN5, SLIRP, SLIRP-OT1, SLITRK3, SLK, SLMAP, SLMO2-ATP5E, SLTM, SLU7,
SLX1A, SLX1A-SULT1A3, SLX1B, SLX1B-SULT1A4, SLX4, SLX4IP, SLX9, SMA4, SMAD1, SMAD2, SMAD3, SMAD4, SMAD5, SMAD7, SMAP1, SMAP2, SMARCA2, SMARCA4, SMARCA5, SMARCAD1, SMARCAL1, SMARCB1, SMARCC1, SMARCC2, SMARCD2,
SMARCE1, SMC1A, SMC2, SMC3, SMC4, SMC5, SMC6, SMCHD1, SMCR8, SMDT1, SMG1, SMG5, SMG6, SMG7, SMG7-AS1, SMG8, SMG9, SMIM11, SMIM12, SMIM13, SMIM14, SMIM15, SMIM19, SMIM20, SMIM26,
SMIM29, SMIM7, SMIM8, SMN1, SMN2, SMNDC1, SMPD1, SMPD4, SMS, SMU1, SMUG1, SMURF1, SMURF2, SMYD4, SMYD5, SNAI1, SNAI3, SNAP23, SNAP29, SNAP47, SNAPC1, SNAPC2, SNAPC3, SNAPC4, SNAPC5,
SNAPIN, SNAR-A1, SNAR-A10, SNAR-A11, SNAR-A12, SNAR-A13, SNAR-A14, SNAR-A2, SNAR-A3, SNAR-A4, SNAR-A5, SNAR-A6, SNAR-A7, SNAR-A8, SNAR-A9, SNAR-B1, SNAR-B2, SNAR-C1, SNAR-C2, SNAR-C3, SNAR-C4, SNAR-C5, SNAR-D, SNAR-G1, SNAR-G2,
SND1, SNED1, SNF8, SNHG1, SNHG10, SNHG11, SNHG12, SNHG15, SNHG20, SNHG29, SNHG3, SNHG32, SNHG4, SNHG5, SNHG6, SNHG7, SNHG8, SNHG9, SNIP1, SNN, SNORA10, SNORA13, SNORA14B, SNORA16A, SNORA17A,
SNORA17B, SNORA21, SNORA24, SNORA25, SNORA26, SNORA31, SNORA32, SNORA3A, SNORA4, SNORA44, SNORA48, SNORA50C, SNORA52, SNORA57, SNORA6, SNORA61, SNORA63, SNORA64, SNORA65, SNORA67, SNORA68, SNORA70, SNORA70G, SNORA71D, SNORA71E,
SNORA75, SNORA78, SNORA7A, SNORA80B, SNORA84, SNORA9, SNORD10, SNORD101, SNORD104, SNORD105, SNORD105B, SNORD110, SNORD111B, SNORD12, SNORD12B, SNORD12C, SNORD139, SNORD15A, SNORD16, SNORD17, SNORD18A, SNORD19B, SNORD1C, SNORD2, SNORD22,
SNORD24, SNORD25, SNORD26, SNORD27, SNORD28, SNORD29, SNORD30, SNORD31, SNORD32A, SNORD33, SNORD34, SNORD35A, SNORD35B, SNORD36A, SNORD36B, SNORD36C, SNORD42A, SNORD42B, SNORD43, SNORD44, SNORD45A, SNORD45C, SNORD46, SNORD47, SNORD48,
SNORD49A, SNORD49B, SNORD4A, SNORD4B, SNORD50A, SNORD50B, SNORD51, SNORD52, SNORD54, SNORD55, SNORD56, SNORD56B, SNORD57, SNORD58A, SNORD58B, SNORD58C, SNORD59A, SNORD60, SNORD61, SNORD65, SNORD68, SNORD69, SNORD72, SNORD74, SNORD75,
SNORD76, SNORD77, SNORD80, SNORD81, SNORD83A, SNORD83B, SNORD88A, SNORD88B, SNORD88C, SNORD95, SNORD96A, SNORD99, SNRNP200, SNRNP25, SNRNP27, SNRNP35, SNRNP40, SNRNP48, SNRNP70, SNRPA, SNRPA1, SNRPB, SNRPB2, SNRPC, SNRPD1,
SNRPD2, SNRPD3, SNRPE, SNRPF, SNRPG, SNTB1, SNTB2, SNU13, SNUPN, SNURF, SNW1, SNX1, SNX10, SNX11, SNX13, SNX14, SNX15, SNX17, SNX18, SNX19, SNX2, SNX20, SNX22, SNX24, SNX25,
SNX27, SNX29, SNX3, SNX30, SNX33, SNX4, SNX5, SNX6, SNX8, SNX9, SOAT1, SOAT2, SOCS1, SOCS2, SOCS3, SOCS4, SOCS5, SOCS7, SOD1, SOD2, SON, SORBS1, SORL1, SOS1, SOS2,
SOST, SOWAHD, SOX12, SOX4, SOX9, SP1, SP100, SP110, SP140, SP140L, SP2, SP3, SP4, SP9, SPACA5, SPAG1, SPAG16, SPAG4, SPAG5, SPAG5-AS1, SPAG7, SPAG8, SPAG9, SPART-AS1, SPAST,
SPATA17, SPATA18, SPATA2, SPATA20, SPATA24, SPATA2L, SPATA31A5, SPATA31A7, SPATA32, SPATA33, SPATA4, SPATA6L, SPATC1, SPATC1L, SPATS2, SPC24, SPC25, SPCS1, SPCS2, SPCS3, SPDL1, SPDYE1, SPDYE2, SPDYE2B, SPDYE3,
SPDYE5, SPDYE6, SPDYE7P, SPDYE8, SPECC1L, SPEN, SPEN-AS1, SPG11, SPG21, SPG7, SPHK1, SPHK2, SPI1, SPIB, SPICE1, SPIDR, SPIN2B, SPIN3, SPINDOC, SPMIP4, SPN, SPNS1, SPOCD1, SPON2, SPOP,
SPOPL, SPOUT1, SPPL2A, SPPL2B, SPRED1, SPRED2, SPRING1, SPRTN, SPRY2, SPRY4, SPRYD3, SPRYD4, SPRYD7, SPSB2, SPSB3, SPTAN1, SPTBN4, SPTLC1, SPTLC2, SPTLC3, SPTSSA, SPTY2D1, SQOR, SQSTM1, SRA1,
SRBD1, SRCAP, SRCIN1, SRD5A1, SRD5A3, SREBF1, SREBF2, SREK1, SREK1IP1, SRF, SRFBP1, SRGAP1, SRGAP2B, SRGN, SRM, SRP14, SRP19, SRP54, SRP68, SRP72, SRP9, SRPK1, SRPRA, SRR, SRRD,
SRRM1, SRRM2, SRRM3, SRRT, SRSF1, SRSF10, SRSF11, SRSF2, SRSF3, SRSF4, SRSF5, SRSF6, SRSF7, SRSF8, SRSF9, SS18, SS18L1, SS18L2, SSB, SSBP1, SSBP2, SSBP3, SSH1, SSH2, SSNA1,
SSR1, SSR2, SSR3, SSR4, SSRP1, SSU72, SSX2IP, ST13, ST20, ST20-AS1, ST20-MTHFS, ST3GAL1, ST3GAL2, ST3GAL3, ST3GAL5, ST6GAL1, ST6GALNAC4, ST6GALNAC6, ST7, ST7-AS1, ST7-OT4, ST7L, ST8SIA4, STAG1, STAG2,
STAG3L1, STAG3L2, STAG3L3, STAG3L4, STAM, STAM2, STAMBPL1, STAP2, STARD10, STARD3, STARD3NL, STARD4, STARD5, STARD7, STARD9, STAT1, STAT2, STAT3, STAT4, STAT5A, STAT5B, STAT6, STAU1, STAU2, STEAP1,
STEAP1B, STEEP1, STIL, STIM1, STIM2, STING1, STIP1, STK10, STK11, STK11IP, STK16, STK17A, STK17B, STK24, STK25, STK26, STK3, STK33, STK35, STK38, STK38L, STK4, STK40, STKLD1, STMN1,
STMP1, STN1, STOM, STOML2, STPG1, STPG2, STRADA, STRADB, STRAP, STRIP1, STRN, STRN3, STT3A, STT3B, STUB1, STX10, STX11, STX12, STX16, STX16-NPEPL1, STX17, STX18, STX4, STX5, STX6,
STX7, STX8, STXBP2, STXBP3, STXBP4, STXBP5, STYX, STYXL1, SUB1, SUCLG1, SUCLG2, SUCO, SUDS3, SUFU, SUGCT, SUGP1, SUGP2, SUGT1, SUGT1P3, SUMF1, SUMF2, SUMO1, SUMO2, SUMO3, SUN1,
SUN2, SUOX, SUPT16H, SUPT20H, SUPT3H, SUPT4H1, SUPT5H, SUPT6H, SUPT7L, SUPV3L1, SURF1, SURF2, SURF4, SURF6, SUV39H1, SUV39H2, SUZ12, SUZ12P1, SVIP, SWAP70, SWI5, SWSAP1, SWT1, SYAP1, SYCE2,
SYCE3, SYF2, SYMPK, SYN1, SYNCRIP, SYNGAP1, SYNGR2, SYNGR3, SYNGR4, SYNJ1, SYNRG, SYP, SYPL1, SYS1, SYS1-DBNDD2, SYT11, SYT12, SYT17, SYT5, SYT7, SYTL3, SYVN1, SZRD1, SZT2, TAB1,
TAB2, TAB3, TACC3, TACO1, TACSTD2, TADA1, TADA2A, TADA3, TAF1, TAF10, TAF11, TAF12, TAF13, TAF15, TAF1A, TAF1B, TAF1C, TAF1D, TAF2, TAF3, TAF4, TAF4B, TAF5, TAF5L, TAF6,
TAF6L, TAF7, TAF8, TAF9, TAF9B, TAFA3, TAFAZZIN, TAGAP, TAGLN2, TAL2, TALDO1, TAMALIN, TAMM41, TANGO2, TANGO6, TANK, TAOK1, TAOK3, TAPBPL, TARBP1, TARBP2, TARDBP, TARS1, TARS2, TARS3,
TAS1R1, TAS1R3, TASL, TASOR, TASOR2, TATDN1, TATDN2, TATDN3, TAX1BP1, TAX1BP3, TBC1D1, TBC1D10A, TBC1D10B, TBC1D10C, TBC1D12, TBC1D13, TBC1D14, TBC1D15, TBC1D17, TBC1D19, TBC1D2, TBC1D22A, TBC1D22B, TBC1D23, TBC1D24,
TBC1D29P, TBC1D3, TBC1D31, TBC1D32, TBC1D3B, TBC1D3C, TBC1D3F, TBC1D3H, TBC1D3P1-DHX40P1, TBC1D3P2, TBC1D4, TBC1D5, TBC1D7, TBC1D8, TBC1D9B, TBCA, TBCB, TBCC, TBCCD1, TBCD, TBCE, TBCEL, TBCK, TBK1, TBL1X,
TBL1XR1, TBL2, TBL3, TBP, TBPL1, TBX21, TBX6, TCAF2, TCAIM, TCEA1, TCEA2, TCEAL1, TCEANC, TCEANC2, TCERG1, TCF12, TCF25, TCF3, TCF7, TCHP, TCIRG1, TCL1A, TCP1, TCP10L2, TCP10L3,
TCP11L1, TCP11L2, TCTA, TCTN1, TCTN3, TDG, TDP1, TDP2, TDRD3, TDRD7, TDRKH, TEC, TECPR2, TECR, TEDC1, TEDC2, TEFM, TEKT4P2, TELO2, TEN1, TEN1-CDK3, TENT2, TENT4A, TENT4B, TENT5A,
TEP1, TEPSIN, TERC, TERF1, TERF2, TERF2IP, TES, TESC, TESK1, TESK2, TESPA1, TET2, TEX10, TEX14, TEX19, TEX2, TEX22, TEX261, TEX264, TEX30, TEX9, TFAM, TFAP4, TFB1M, TFB2M,
TFCP2, TFDP1, TFEB, TFG, TFIP11, TFPT, TFRC, TGDS, TGFB1, TGFB3, TGFBR1, TGFBRAP1, TGIF2, TGIF2-RAB5IF, TGM2, TGOLN2, TGS1, THADA, THAP1, THAP12, THAP2, THAP3, THAP4, THAP5, THAP6,
THAP7, THAP7-AS1, THAP8, THAP9, THBS3, THEM4, THEM6, THEMIS2, THG1L, THNSL1, THOC1, THOC2, THOC3, THOC5, THOC6, THOP1, THRA, THRAP3, THSD1P1, THUMPD1, THUMPD2, THUMPD3, THYN1, TIA1, TIAL1,
TICAM1, TICAM2, TICRR, TIFA, TIGAR, TIGD1, TIGD2, TIGD4, TIGD5, TIGD6, TIGD7, TIMCC, TIMELESS, TIMM10, TIMM10B, TIMM13, TIMM17A, TIMM17B, TIMM21, TIMM22, TIMM23, TIMM29, TIMM44, TIMM50, TIMM8A,
TIMM8B, TIMM9, TIMMDC1, TINF2, TIPARP, TIPARP-AS1, TIPE1, TIPIN, TIPRL, TIRAP, TJAP1, TK1, TK2, TKFC, TLCD1, TLE3, TLE4, TLE5, TLE6, TLK2, TLL2, TLN1, TLNRD1, TLR1, TLR10,
TLR6, TLR9, TM2D1, TM2D2, TM2D3, TM7SF2, TM7SF3, TM9SF1, TM9SF2, TM9SF3, TM9SF4, TMA16, TMA7, TMBIM4, TMBIM6, TMC6, TMC7, TMC8, TMCO1, TMCO6, TMED1, TMED10, TMED2, TMED3, TMED4,
TMED5, TMED7, TMED7-TICAM2, TMED9, TMEM101, TMEM102, TMEM106A, TMEM106B, TMEM107, TMEM109, TMEM11, TMEM115, TMEM116, TMEM117, TMEM120A, TMEM120B, TMEM123, TMEM126A, TMEM126B, TMEM127, TMEM128, TMEM129, TMEM131, TMEM131L, TMEM134,
TMEM135, TMEM138, TMEM140, TMEM141, TMEM143, TMEM147, TMEM14B, TMEM14C, TMEM150A, TMEM154, TMEM156, TMEM160, TMEM161A, TMEM161B, TMEM164, TMEM165, TMEM167A, TMEM167B, TMEM168, TMEM169, TMEM17, TMEM170A, TMEM175, TMEM179B, TMEM18,
TMEM183A, TMEM183BP, TMEM184C, TMEM185B, TMEM186, TMEM187, TMEM191A, TMEM191B, TMEM191C, TMEM192, TMEM198B, TMEM203, TMEM205, TMEM208, TMEM209, TMEM214, TMEM216, TMEM217, TMEM219, TMEM222, TMEM223, TMEM230, TMEM231, TMEM234, TMEM237,
TMEM238, TMEM242, TMEM243, TMEM245, TMEM248, TMEM250, TMEM255A, TMEM256, TMEM256-PLSCR3, TMEM258, TMEM259, TMEM260, TMEM263, TMEM266, TMEM267, TMEM268, TMEM273, TMEM277P, TMEM33, TMEM35B, TMEM37, TMEM38A, TMEM38B, TMEM39A, TMEM39B,
TMEM41A, TMEM41B, TMEM42, TMEM43, TMEM44, TMEM50A, TMEM50B, TMEM52, TMEM53, TMEM59, TMEM60, TMEM62, TMEM63B, TMEM65, TMEM67, TMEM68, TMEM69, TMEM70, TMEM74, TMEM79, TMEM80, TMEM87A, TMEM87B, TMEM88, TMEM9,
TMEM91, TMEM94, TMEM95, TMEM97, TMEM9B, TMF1, TMOD2, TMOD3, TMPO, TMPRSS9, TMSB10, TMSB4X, TMSB4Y, TMT1A, TMTC2, TMTC3, TMUB2, TMX1, TMX2, TMX2-CTNND1, TMX3, TMX4, TNC, TNFAIP1, TNFAIP3,
TNFAIP8, TNFRSF10A, TNFRSF10A-DT, TNFRSF10B, TNFRSF10D, TNFRSF11B, TNFRSF13B, TNFRSF13C, TNFRSF14, TNFRSF17, TNFRSF18, TNFRSF1B, TNFRSF4, TNFRSF6B, TNFRSF8, TNFRSF9, TNFSF10, TNFSF13B, TNFSF14, TNFSF15, TNFSF9, TNIK, TNIP1, TNK2, TNKS,
TNKS2, TNNC1, TNNI2, TNPO1, TNPO2, TNPO3, TNRC6A, TNRC6B, TOB1, TOB2, TOB2P1, TOE1, TOGARAM1, TOLLIP, TOM1, TOM1L2, TOMM20, TOMM20L, TOMM22, TOMM34, TOMM40, TOMM40L, TOMM5, TOMM6, TOMM7,
TOMM70, TONSL, TOP1, TOP2A, TOP2B, TOP3A, TOP3B, TOPBP1, TOPORS, TOR1A, TOR1AIP1, TOR1AIP2, TOR1B, TOR2A, TOR3A, TOR4A, TOX2, TOX4, TP53, TP53BP1, TP53BP2, TP53I13, TP53I3, TP53INP1, TP53INP2,
TP53RK, TP53TG1, TPBG, TPCN1, TPCN2, TPD52, TPD52L2, TPGS1, TPGS2, TPI1, TPI1P2, TPK1, TPMT, TPP1, TPP2, TPR, TPRA1, TPRKB, TPRN, TPRXL, TPST1, TPST2, TPT1, TPTE, TPTE2P1,
TPTE2P6, TPTEP1, TPX2, TRA2A, TRA2B, TRABD2A, TRADD, TRAF1, TRAF2, TRAF3, TRAF3IP2, TRAF3IP2-AS1, TRAF3IP3, TRAF4, TRAF5, TRAF6, TRAF7, TRAFD1, TRAIP, TRAK2, TRAM1, TRAM2, TRAP1, TRAPPC1, TRAPPC10,
TRAPPC11, TRAPPC12, TRAPPC13, TRAPPC14, TRAPPC2, TRAPPC2B, TRAPPC2L, TRAPPC3, TRAPPC4, TRAPPC5, TRAPPC6A, TRAPPC6B, TRAPPC8, TRAPPC9, TRDMT1, TRERF1, TREX1, TRIAP1, TRIB1, TRIB2, TRIB3, TRIM11, TRIM13, TRIM16, TRIM21,
TRIM22, TRIM23, TRIM24, TRIM25, TRIM28, TRIM32, TRIM33, TRIM35, TRIM37, TRIM38, TRIM4, TRIM41, TRIM44, TRIM45, TRIM46, TRIM5, TRIM50, TRIM52, TRIM55, TRIM56, TRIM59, TRIM64, TRIM65, TRIM68, TRIM7,
TRIM73, TRIM74, TRIM8, TRIO, TRIOBP, TRIP10, TRIP11, TRIP12, TRIP13, TRIP4, TRIQK, TRIR, TRIT1, TRMO, TRMT1, TRMT10A, TRMT10C, TRMT11, TRMT112, TRMT13, TRMT1L, TRMT2A, TRMT44, TRMT5, TRMT6,
TRMT61A, TRMT61B, TRMU, TRNAU1AP, TRNT1, TROAP, TRPC4AP, TRPM7, TRPT1, TRPV2, TRPV3, TRRAP, TRUB1, TRUB2, TSACC, TSC1, TSC2, TSC22D1, TSC22D2, TSC22D3, TSC22D4, TSEN15, TSEN2, TSEN34, TSEN54,
TSFM, TSG101, TSGA10, TSHZ1, TSLIG1, TSLIG2, TSLIG3A, TSLIG3B, TSLIG3C, TSN, TSNARE1, TSNAX, TSNAX-DISC1, TSNAXIP1, TSPAN12, TSPAN17, TSPAN3, TSPAN31, TSPAN33, TSPAN4, TSPOAP1, TSPYL1, TSPYL2, TSPYL4, TSR1,
TSR2, TSR3, TSSC4, TSSK6, TST, TSTD1, TSTD2, TTBK2, TTC1, TTC12, TTC13, TTC14, TTC17, TTC19, TTC21A, TTC21B, TTC23, TTC23L, TTC27, TTC28, TTC28-AS1, TTC3, TTC31, TTC32, TTC33,
TTC39A, TTC39C, TTC4, TTC41P, TTC5, TTC7A, TTC9C, TTF1, TTF2, TTI1, TTI2, TTK, TTLL1, TTLL11, TTLL12, TTLL3, TTLL4, TTLL6, TTPAL, TTYH2, TTYH3, TUBA1A, TUBA1B, TUBA1C, TUBA4A,
TUBA4B, TUBA8, TUBB2A, TUBB4B, TUBB6, TUBB8, TUBD1, TUBG1, TUBG2, TUBGCP2, TUBGCP3, TUBGCP4, TUBGCP5, TUBGCP6, TUFM, TUFT1, TUG1, TULP2, TULP3, TUSC2, TUT1, TUT4, TUT7, TVP23B, TVP23C,
TVP23C-CDRT4, TWF1, TWF2, TWNK, TXLNA, TXLNB, TXLNG, TXLNGY, TXN, TXN2, TXNDC11, TXNDC12, TXNDC15, TXNDC16, TXNDC17, TXNDC9, TXNIP, TXNL1, TXNL4A, TXNL4B, TXNRD1, TXNRD2, TYK2, TYMP, TYMS,
TYMSOS, TYROBP, TYSND1, TYW1, TYW1B, TYW2, TYW3, TYW5, U2AF1, U2AF1L4, U2AF2, U2SURP, UAP1, UBA1, UBA2, UBA52, UBA6, UBAC1, UBAC2, UBAC2-AS1, UBALD1, UBALD2, UBAP1, UBAP2, UBAP2L,
UBB, UBC, UBE2A, UBE2B, UBE2C, UBE2D1, UBE2D2, UBE2D3, UBE2D4, UBE2E1, UBE2E2, UBE2E3, UBE2F, UBE2F-SCLY, UBE2G1, UBE2G2, UBE2H, UBE2I, UBE2J1, UBE2J2, UBE2K, UBE2L3, UBE2M, UBE2N, UBE2Q1,
UBE2Q2, UBE2Q2P1, UBE2Q2P2, UBE2QL1, UBE2R2, UBE2S, UBE2T, UBE2V2, UBE2W, UBE2Z, UBE3A, UBE3B, UBE3C, UBE3D, UBE4A, UBE4B, UBFD1, UBIAD1, UBL3, UBL5, UBL7, UBLCP1, UBN1, UBN2, UBOX5,
UBP1, UBQLN1, UBQLN2, UBQLN4, UBR1, UBR2, UBR3, UBR4, UBR5, UBR7, UBTD1, UBTD2, UBTF, UBXN1, UBXN11, UBXN2A, UBXN2B, UBXN4, UBXN6, UBXN7, UBXN8, UCHL3, UCHL5, UCK2, UCKL1,
UCKL1-AS1, UCP2, UEVLD, UFC1, UFD1, UFL1, UFM1, UFSP1, UFSP2, UGCG, UGDH, UGGT1, UGGT2, UGP2, UHMK1, UHRF1, UHRF2, UIMC1, ULK1, ULK2, ULK3, ULK4, ULK4P1, ULK4P2, ULK4P3,
UMODL1, UMPS, UNC119, UNC13D, UNC45A, UNC50, UNC5C, UNC79, UNC93B1, UNK, UPF1, UPF2, UPF3A, UPF3B, UPK3A, UPK3BL1, UPP1, UQCC1, UQCC2, UQCC3, UQCC5, UQCC6, UQCR10, UQCRB, UQCRC1,
UQCRC2, UQCRFS1, UQCRH, UQCRQ, URB1, URB1-DT, URB2, URGCP, URGCP-MRPS24, URM1, UROD, UROS, USB1, USE1, USF1, USF2, USF3, USO1, USP1, USP10, USP11, USP12, USP14, USP15, USP16,
USP18, USP19, USP20, USP21, USP22, USP24, USP28, USP3, USP30, USP32, USP32P1, USP32P2, USP33, USP34, USP35, USP36, USP37, USP38, USP39, USP4, USP40, USP42, USP45, USP46, USP47,
USP48, USP49, USP5, USP53, USP6NL, USP7, USP8, USP9X, USPL1, UST, UTP11, UTP14A, UTP15, UTP18, UTP20, UTP23, UTP25, UTP3, UTP4, UTP6, UTS2B, UVRAG, UVSSA, UXT, VAC14,
VAMP1, VAMP2, VAMP4, VAPA, VAPB, VASP, VAV1, VBP1, VCAM1, VCF2, VCL, VCP, VCPIP1, VCPKMT, VDAC1, VDAC2, VDAC3, VEGFA, VEZF1, VEZT, VGF, VHL, VILL, VIM, VIPAS39,
VIRMA, VKORC1, VKORC1L1, VMA12, VMA21, VMA22, VMAC, VMP1, VOPP1, VPREB3, VPS11, VPS13A, VPS13B, VPS13C, VPS13D, VPS16, VPS18, VPS25, VPS26A, VPS26B, VPS26C, VPS28, VPS29, VPS33A, VPS33B,
VPS35, VPS35L, VPS36, VPS37A, VPS37B, VPS37C, VPS37D, VPS39, VPS41, VPS45, VPS4A, VPS4B, VPS50, VPS53, VPS54, VPS72, VPS8, VPS9D1, VRK1, VRK2, VRK3, VSIR, VSTM2L, VTA1, VTI1A,
VTI1B, VTRNA1-1, VTRNA1-3, VTRNA2-1, VWA8, VWCE, WAC, WAPL, WARS1, WARS2, WAS, WASF1, WASF2, WASH2P, WASH3P, WASH5P, WASH7P, WASHC1, WASHC2A, WASHC2C, WASHC3, WASHC4, WASHC5, WASL, WBP1,
WBP11, WBP1L, WBP2, WBP4, WDCP, WDFY1, WDFY2, WDFY4, WDHD1, WDPCP, WDR1, WDR11, WDR12, WDR13, WDR18, WDR19, WDR20, WDR24, WDR25, WDR26, WDR27, WDR3, WDR31, WDR33, WDR36,
WDR37, WDR38, WDR4, WDR41, WDR43, WDR45, WDR45B, WDR47, WDR48, WDR5, WDR53, WDR54, WDR55, WDR59, WDR5B, WDR6, WDR62, WDR7, WDR70, WDR73, WDR74, WDR75, WDR76, WDR77, WDR81,
WDR82, WDR83, WDR83OS, WDR89, WDR90, WDR91, WDTC1, WEE1, WFDC3, WFIKKN2, WHAMM, WHAMMP2, WHAMMP3, WIPI1, WIPI2, WIZ, WNK1, WNT10A, WNT2B, WNT6, WRAP53, WRAP73, WRN, WRNIP1, WSB1,
WSB2, WTAP, WWC2, WWC2-AS2, WWOX, WWP1, WWP2, WWTR1, WWTR1-AS1, XAB2, XAF1, XAGE1B, XBP1, XCL1, XCL2, XIAP, XIST, XKR6, XKR7, XKR9, XPA, XPC, XPNPEP1, XPNPEP3, XPO1,
XPO4, XPO5, XPO6, XPO7, XPOT, XRCC1, XRCC2, XRCC3, XRCC4, XRCC5, XRCC6, XRN1, XRN2, XRRA1, XTBD1, XXYLT1, XYLB, XYLT2, YAE1, YAF2, YARS1, YARS2, YBEY, YBX1, YBX3,
YDJC, YEATS2, YEATS4, YES1, YIF1A, YIF1B, YIPF1, YIPF2, YIPF3, YIPF4, YIPF5, YIPF6, YJU2, YJU2B, YKT6, YLPM1, YME1L1, YPEL3, YPEL5, YRDC, YTHDC1, YTHDC2, YTHDF1, YTHDF2, YTHDF3,
YWHAB, YWHAE, YWHAG, YWHAH, YWHAH-AS1, YWHAQ, YWHAZ, YY1, YY1AP1, ZBBX, ZBED1, ZBED11, ZBED4, ZBED5, ZBED6, ZBED8, ZBED8L, ZBP1, ZBTB1, ZBTB10, ZBTB11, ZBTB14, ZBTB17, ZBTB18, ZBTB2,
ZBTB20, ZBTB21, ZBTB25, ZBTB26, ZBTB3, ZBTB32, ZBTB34, ZBTB35, ZBTB37, ZBTB4, ZBTB40, ZBTB41, ZBTB43, ZBTB44, ZBTB45, ZBTB48, ZBTB49, ZBTB5, ZBTB6, ZBTB7A, ZBTB7B, ZC2HC1A, ZC2HC1C, ZC3H10, ZC3H11A,
ZC3H12A, ZC3H12C, ZC3H12D, ZC3H13, ZC3H14, ZC3H15, ZC3H18, ZC3H3, ZC3H4, ZC3H6, ZC3H7A, ZC3H7B, ZC3H8, ZC3HAV1, ZC3HAV1L, ZC3HC1, ZCCHC10, ZCCHC14, ZCCHC17, ZCCHC2, ZCCHC24, ZCCHC3, ZCCHC4, ZCCHC7, ZCCHC8,
ZCCHC9, ZCRB1, ZCWPW1, ZDBF2, ZDHHC12, ZDHHC13, ZDHHC16, ZDHHC17, ZDHHC18, ZDHHC20, ZDHHC21, ZDHHC24, ZDHHC3, ZDHHC4, ZDHHC5, ZDHHC6, ZDHHC7, ZEB1, ZEB1-AS1, ZER1, ZFAND1, ZFAND2A, ZFAND2B, ZFAND3, ZFAND4,
ZFAND5, ZFAND6, ZFAS1, ZFAT, ZFC3H1, ZFHX2, ZFHX3, ZFP1, ZFP14, ZFP3, ZFP30, ZFP36, ZFP36L1, ZFP36L2, ZFP62, ZFP64, ZFP69, ZFP69B, ZFP82, ZFP90, ZFP91, ZFP91-CNTF, ZFPL1, ZFR, ZFX,
ZFY, ZFYVE16, ZFYVE19, ZFYVE21, ZFYVE26, ZFYVE27, ZFYVE9, ZGPAT, ZGRF1, ZHX1, ZHX1-C8orf76, ZHX2, ZIK1, ZKSCAN1, ZKSCAN2, ZKSCAN3, ZKSCAN4, ZKSCAN5, ZKSCAN8, ZMAT1, ZMAT2, ZMAT3, ZMAT5, ZMIZ1, ZMIZ2,
ZMPSTE24, ZMYM1, ZMYM2, ZMYM4, ZMYM5, ZMYM6, ZMYND11, ZMYND12, ZMYND8, ZNF10, ZNF100, ZNF101, ZNF107, ZNF12, ZNF121, ZNF124, ZNF132, ZNF133, ZNF134, ZNF136, ZNF138, ZNF140, ZNF141, ZNF142, ZNF143,
ZNF146, ZNF148, ZNF155, ZNF16, ZNF160, ZNF165, ZNF169, ZNF17, ZNF174, ZNF175, ZNF18, ZNF180, ZNF181, ZNF182, ZNF184, ZNF189, ZNF195, ZNF197, ZNF2, ZNF20, ZNF200, ZNF202, ZNF207, ZNF211, ZNF212,
ZNF213, ZNF219, ZNF22, ZNF22-AS1, ZNF221, ZNF223, ZNF224, ZNF225, ZNF226, ZNF227, ZNF23, ZNF230, ZNF234, ZNF235, ZNF236, ZNF24, ZNF248, ZNF25, ZNF250, ZNF251, ZNF252P, ZNF252P-AS1, ZNF253, ZNF254, ZNF256,
ZNF26, ZNF260, ZNF263, ZNF264, ZNF266, ZNF267, ZNF268, ZNF271P, ZNF273, ZNF274, ZNF275, ZNF276, ZNF277, ZNF28, ZNF280B, ZNF280C, ZNF280D, ZNF282, ZNF284, ZNF285, ZNF286A, ZNF286B, ZNF292, ZNF296, ZNF3,
ZNF30, ZNF302, ZNF304, ZNF317, ZNF318, ZNF319, ZNF320, ZNF321P, ZNF322, ZNF324, ZNF324B, ZNF326, ZNF329, ZNF331, ZNF333, ZNF335, ZNF337, ZNF33A, ZNF33B, ZNF34, ZNF341, ZNF345, ZNF346, ZNF35, ZNF350,
ZNF354A, ZNF354B, ZNF362, ZNF367, ZNF37A, ZNF37BP, ZNF382, ZNF384, ZNF391, ZNF394, ZNF397, ZNF398, ZNF408, ZNF41, ZNF410, ZNF414, ZNF416, ZNF417, ZNF419, ZNF420, ZNF425, ZNF426, ZNF428, ZNF429, ZNF43,
ZNF430, ZNF431, ZNF432, ZNF436, ZNF436-AS1, ZNF438, ZNF44, ZNF440, ZNF441, ZNF442, ZNF443, ZNF444, ZNF446, ZNF45, ZNF451, ZNF460, ZNF461, ZNF468, ZNF470, ZNF473, ZNF48, ZNF480, ZNF484, ZNF485, ZNF486,
ZNF487, ZNF490, ZNF491, ZNF493, ZNF496, ZNF497, ZNF500, ZNF501, ZNF502, ZNF503-AS1, ZNF506, ZNF507, ZNF510, ZNF511, ZNF512, ZNF512B, ZNF513, ZNF516, ZNF517, ZNF518A, ZNF519, ZNF524, ZNF525, ZNF526, ZNF527,
ZNF528, ZNF529, ZNF543, ZNF544, ZNF546, ZNF547, ZNF548, ZNF549, ZNF551, ZNF552, ZNF554, ZNF555, ZNF557, ZNF559, ZNF559-ZNF177, ZNF561, ZNF562, ZNF563, ZNF564, ZNF565, ZNF566, ZNF567, ZNF568, ZNF569, ZNF570,
ZNF571, ZNF572, ZNF573, ZNF574, ZNF575, ZNF576, ZNF579, ZNF580, ZNF581, ZNF582, ZNF584, ZNF585A, ZNF585B, ZNF586, ZNF587, ZNF589, ZNF592, ZNF593, ZNF594, ZNF595, ZNF596, ZNF597, ZNF598, ZNF599, ZNF600,
ZNF605, ZNF606, ZNF610, ZNF611, ZNF613, ZNF614, ZNF615, ZNF618, ZNF619, ZNF621, ZNF622, ZNF623, ZNF624, ZNF625, ZNF625-ZNF20, ZNF627, ZNF628, ZNF630, ZNF638, ZNF639, ZNF644, ZNF646, ZNF649, ZNF652, ZNF653,
ZNF655, ZNF658, ZNF665, ZNF668, ZNF669, ZNF670, ZNF670-ZNF695, ZNF671, ZNF672, ZNF674, ZNF675, ZNF678, ZNF680, ZNF681, ZNF684, ZNF687, ZNF688, ZNF689, ZNF691, ZNF692, ZNF695, ZNF696, ZNF7, ZNF70, ZNF700,
ZNF701, ZNF705G, ZNF706, ZNF707, ZNF708, ZNF709, ZNF710, ZNF714, ZNF717, ZNF718, ZNF721, ZNF724, ZNF726, ZNF736, ZNF737, ZNF738, ZNF74, ZNF740, ZNF746, ZNF747, ZNF749, ZNF75A, ZNF76, ZNF761, ZNF763,
ZNF764, ZNF765, ZNF766, ZNF767P, ZNF768, ZNF770, ZNF771, ZNF772, ZNF773, ZNF775, ZNF776, ZNF777, ZNF778, ZNF780A, ZNF780B, ZNF782, ZNF783, ZNF784, ZNF785, ZNF786, ZNF787, ZNF789, ZNF79, ZNF790, ZNF791,
ZNF793, ZNF799, ZNF8, ZNF800, ZNF804A, ZNF805, ZNF808, ZNF81, ZNF813, ZNF814, ZNF815P, ZNF816, ZNF816-ZNF321P, ZNF821, ZNF823, ZNF827, ZNF829, ZNF83, ZNF830, ZNF837, ZNF839, ZNF84, ZNF841, ZNF843, ZNF844,
ZNF845, ZNF846, ZNF85, ZNF850, ZNF862, ZNF875, ZNF876P, ZNF878, ZNF880, ZNF890P, ZNF91, ZNF92, ZNF93, ZNFX1, ZNG1A, ZNG1B, ZNG1C, ZNG1E, ZNG1F, ZNHIT1, ZNHIT2, ZNHIT3, ZNHIT6, ZNRD2, ZNRF1,
ZNRF2, ZNRF3, ZP3, ZPBP, ZPBP2, ZPR1, ZRANB2, ZRANB3, ZRSR2, ZSCAN12, ZSCAN16, ZSCAN20, ZSCAN21, ZSCAN22, ZSCAN23, ZSCAN25, ZSCAN26, ZSCAN29, ZSCAN30, ZSCAN31, ZSCAN32, ZSCAN9, ZSWIM1, ZSWIM3, ZSWIM4,
ZSWIM6, ZSWIM7, ZSWIM8, ZUP1, ZWILCH, ZWINT, ZXDA, ZXDB, ZXDC, ZYG11A, ZYX, ZZEF1, ZZZ3
